# WNK1 (WNK lysine deficient protein kinase 1)

Organism: Homo sapiens
Source: KEA3, mentha library
Content: binding partners from mentha

Interacting proteins (94):
- AAK1 (AP2 associated kinase 1)
- AAMP (angio associated migratory cell protein)
- AARSD1 (alanyl-tRNA synthetase domain containing 1)
- ADRB2 (adrenoceptor beta 2)
- ARAF (A-Raf proto-oncogene, serine/threonine kinase)
- ATXN1 (ataxin 1)
- BAD (BCL2 associated agonist of cell death)
- BAG3 (BAG cochaperone 3)
- BAG4 (BAG cochaperone 4)
- CDC42 (cell division cycle 42)
- CGNL1 (cingulin like 1)
- CHAF1A (chromatin assembly factor 1 subunit A)
- CIAO2B (cytosolic iron-sulfur assembly component 2B)
- CLTB (clathrin light chain B)
- CLTC (clathrin heavy chain)
- COPS5 (COP9 signalosome subunit 5)
- CPAP (centrosome assembly and centriole elongation protein)
- CSDE1 (cold shock domain containing E1)
- E2F3 (E2F transcription factor 3)
- EIF3A (eukaryotic translation initiation factor 3 subunit A)
- EPB41L2 (erythrocyte membrane protein band 4.1 like 2)
- FAM13B (family with sequence similarity 13 member B)
- FAM53C (family with sequence similarity 53 member C)
- FHL3 (four and a half LIM domains 3)
- FHOD1 (formin homology 2 domain containing 1)
- FLNC (filamin C)
- GAK (cyclin G associated kinase)
- GLIS2 (GLIS family zinc finger 2)
- GTSE1 (G2 and S-phase expressed 1)
- HAO2 (hydroxyacid oxidase 2)
- HDAC9 (histone deacetylase 9)
- HIVEP2 (HIVEP zinc finger 2)
- HSCB (HscB mitochondrial iron-sulfur cluster cochaperone)
- HSPA8 (heat shock protein family A (Hsp70) member 8)
- IRAG2 (inositol 1,4,5-triphosphate receptor associated 2)
- ITPRID2 (ITPR interacting domain containing 2)
- KIAA0232 (KIAA0232)
- KLHL2 (kelch like family member 2)
- KLHL3 (kelch like family member 3)
- LCP2 (lymphocyte cytosolic protein 2)
- MADD (MAP kinase activating death domain)
- MAP2K1 (mitogen-activated protein kinase kinase 1)
- ME2 (malic enzyme 2)
- MED4 (mediator complex subunit 4)
- METTL6 (methyltransferase 6, tRNA N3-cytidine)
- MLF1 (myeloid leukemia factor 1)
- MMS19 (MMS19 cytosolic iron-sulfur assembly component)
- MPHOSPH9 (M-phase phosphoprotein 9)
- MSL2 (MSL complex subunit 2)
- MT-ATP8 (mitochondrially encoded ATP synthase 8)
- MYH9 (myosin heavy chain 9)
- NEDD4L (NEDD4 like E3 ubiquitin protein ligase)
- OCRL (OCRL inositol polyphosphate-5-phosphatase)
- OXSR1 (oxidative stress responsive kinase 1)
- PFKP (phosphofructokinase, platelet)
- PICALM (phosphatidylinositol binding clathrin assembly protein)
- PLEC (plectin)
- PRKAR1A (protein kinase cAMP-dependent type I regulatory subunit alpha)
- PRKAR1B (protein kinase cAMP-dependent type I regulatory subunit beta)
- PVR (PVR cell adhesion molecule)
- RANBP9 (RAN binding protein 9)
- RAP1GAP2 (RAP1 GTPase activating protein 2)
- RAPGEF5 (Rap guanine nucleotide exchange factor 5)
- RASAL3 (RAS protein activator like 3)
- RIPOR2 (RHO family interacting cell polarization regulator 2)
- RMDN3 (regulator of microtubule dynamics 3)
- SERPINB13 (serpin family B member 13)
- SGK1 (serum/glucocorticoid regulated kinase 1)
- SIMC1 (SUMO interacting motifs containing 1)
- SLC9A1 (solute carrier family 9 member A1)
- SPATA1 (spermatogenesis associated 1)
- STAMBPL1 (STAM binding protein like 1)
- SYNPO (synaptopodin)
- SYNPO2 (synaptopodin 2)
- TNFAIP3 (TNF alpha induced protein 3)
- TNRC6A (trinucleotide repeat containing adaptor 6A)
- TNS1 (tensin 1)
- TSC22D1 (TSC22 domain family member 1)
- TSC22D4 (TSC22 domain family member 4)
- TULP3 (TUB like protein 3)
- UBE2I (ubiquitin conjugating enzyme E2 I)
- UPF2 (UPF2 regulator of nonsense mediated mRNA decay)
- VCP (valosin containing protein)
- WNK1 (WNK lysine deficient protein kinase 1)
- WNK2 (WNK lysine deficient protein kinase 2)
- WWTR1 (WW domain containing transcription regulator 1)
- YWHAB (tyrosine 3-monooxygenase/tryptophan 5-monooxygenase activation protein beta)
- YWHAE (tyrosine 3-monooxygenase/tryptophan 5-monooxygenase activation protein epsilon)
- YWHAG (tyrosine 3-monooxygenase/tryptophan 5-monooxygenase activation protein gamma)
- YWHAQ (tyrosine 3-monooxygenase/tryptophan 5-monooxygenase activation protein theta)
- YWHAZ (tyrosine 3-monooxygenase/tryptophan 5-monooxygenase activation protein zeta)
- ZNF106 (zinc finger protein 106)
- ZNF839 (zinc finger protein 839)
- ZYX (zyxin)
